embryonic epithelial tube formation (GO:0001838)
Mus musculus, miEAA, GO Annotations indirect mature

microRNAs (8):
- mmu-miR-128-3p
- mmu-miR-27a-3p
- mmu-miR-27b-3p
- mmu-miR-344d-3p
- mmu-miR-344e-3p
- mmu-miR-410-3p
- mmu-miR-703
- mmu-miR-875-3p
